E2F8 (E2F transcription factor 8)
Homo sapiens, ChEA3 tissue library, retina

Content: genes co-expressed with the factor in samples of this tissue

Co-expressed genes (300):
KIF15, LMNB1, TMPO, GLYATL1P2, MARCKS, HP1BP3, APAF1, ARHGAP19, CPAP, GAS2L3, DPY19L2P1, TRIM45, EZH2, SFPQ, PRDM10, MIR1915HG, FBXO5, KLRA1P, C8orf44, RGS17, TMEM218, CTC-493P15.2, SREK1, KIF24, RP11-667M19.9,
PHTF1, CDCA7, ANKRD50, MSANTD2, FANCC, MTBP, NEK3, GPR161, SLC10A7, TRIM71, TAS2R5, MMP16, RP11-142C4.4, PDE7A, CDC7, TFDP2, CAVIN4, PCDHB18P, FBXO43, MASP2, IQCC, NUP43, EED, CCDC34, RP11-537E18.1,
MYBL1, RP11-488L18.4, BRCC3P1, CEP78, RP11-551L14.8, ADGRA3, DCLRE1B, NKTR, CEP170, DCAF16, RP11-295P9.13, CCDC14, USP24, EMC3-AS1, ATXN7L1, TMEM131L, TRA2B, RP11-524C21.1, NASP, CR848007.2, RP11-488L18.6, E2F5, EXOG, ZNF827, HECTD2,
CPSF6, MYB, RP11-248C1.3, PDZK1, MRE11, FAM111A, PURG, P2RY12, USP13, EIF3EP1, PLXNC1, NPY5R, CCDC77, OR7E7P, PLK4, CEP83, METAP1D, FUT9, PTF1A, HNRNPH1, CNOT10, GLI3, ODF2, C5, PTPRQ,
SKIDA1, RPSAP41, TAS2R6P, ANKRD20A1, WDR27, HSD17B7P2, NEMP2, RP11-320L11.2, ITGB3BP, UHRF2, HNRNPR, TTF2, SCN3A, RBMS1P1, HMGB1, RP3-382I10.7, ANKRD20A2P, FAM76B, TAS2R4, CBX5, UBR5, LGR4, NSUN6, NDST4, ZNF311,
ENPP7P2, TAFA2, BMS1P2, ZNF852, PLEKHA1, EPHA5, SP1, AGPAT4, PCDHB12, EBLN2, SPAG17, KNTC1, KLRB1, IL7, MTF2, AGO1, ZNF117, SMAD1, NAA40, MCM6, PVRIG, PHF20L1, PCDHB19P, DNAJC24, PGAP1,
ZNF704, RP4-730K3.3, ZFP69, NRARP, HNRNPU, ERV3-1, CENPK, YTHDC2, VASH2, RP11-578O24.2, RP11-705C15.2, NAALAD2, ZC3H12C, SOX11, NAA16, TTC14, PTMA, CAMK4, RTKN2, PAX6, DCLRE1C, ANAPC4, PPIP5K2, MSS51, STAG3,
LDLRAD3, ADGRL2, NHLRC3, RP5-966M1.5, RNF175, LRRCC1, TAS2R10, NAP1L1, BTNL2, SMC4, CCDC18, CASP2, NEUROG2, GNRH1, RP11-195B21.3, CTD-2517O10.5, TRIM24, TOPBP1, SP3, MTRF1, ENKUR, UBTD2, CNTLN, CCNYL1, LSM8,
TIA1, ELOCP19, SGO1, RFC4, PBRM1, RP11-677M14.6, CCNA1, MED23, POLD3, DMTF1, LGR5, ARL6IP6, FAM13B, NWD2, ZNF300, RP11-144O23.8, PHF14, LBR, RP11-474D14.2, FIGN, NUDT13, CCDC88A, CDH12P2, SESTD1, HIP1,
DRAXIN, FNBP1L, ZFC3H1, IPO9, GREB1, S100PBP, POLR2D, EP400, ARHGEF26, CHML, HELLS, RP11-175P13.3, SORCS1, MARCHF6, SRSF10, CNTRL, RP11-345K20.2, MAP3K7, NSD3, PROKR1, RP11-488L18.3, AC005154.8, GLI1, FUBP1, KALRN,
CEP57L1, CEP41, RAD51AP1, NCBP1, CCDC39, UBXN2B, SUV39H2, KLHL23, PHIP, NUP210P3, ZBTB39, HYLS1, AC005752.10, PANX1, CFAP20DC, S1PR3, SMARCAD1, LRP6, HNRNPDL, ZNF84, PPWD1, CREB1, MTMR9LP, ASCL1, FZD5,
LRRTM3, EXOSC8, AGAP5, GLYATL1B, MYO1B, RP11-381E24.1, SLCO5A1, SENP7, RP4-635E18.9, NSD2, ELOCP21, MED17, EDRF1, CCAR1, NUP160, SEPHS1, MAP4K4, ZNF697, ACVR2B, MSH5-SAPCD1, SMTNL1, SMARCC1, TMEM65, CYP4F25P, TCERG1
